morphogenesis of follicular epithelium (GO:0016333)
Drosophila melanogaster, FlyEnrichr library GO Biological Process GeneRIF

Set type: genes linked to the term through PubMed papers that mention both

Genes (13):
baz, br, Cul5, Grasp65, how, mir-318, mirr, Pax, rho, shi, sktl, ttk, wit
